TG(20:4(8Z,11Z,14Z,17Z)/16:1(9Z)/20:5(5Z,8Z,11Z,14Z,17Z))
Homo sapiens, Harmonizome dataset HMDB Metabolites of Enzymes

Link: http://www.hmdb.ca/metabolites/HMDB55577
Set type: metabolite
Association: protein-metabolite associations by manual literature curation
Measurement: association by literature curation

Genes (34):
- LPL (lipoprotein lipase)
- LIPC (lipase C, hepatic type)
- APOC3 (apolipoprotein C3)
- APOA5 (apolipoprotein A5)
- MOGAT1 (monoacylglycerol O-acyltransferase 1)
- P4HB (prolyl 4-hydroxylase subunit beta)
- CD36 (CD36 molecule (CD36 blood group))
- CPT1A (carnitine palmitoyltransferase 1A)
- APOE (apolipoprotein E)
- MGLL (monoglyceride lipase)
- APOA4 (apolipoprotein A4)
- LIPE (lipase E, hormone sensitive type)
- CES1 (carboxylesterase 1)
- PNPLA4 (patatin like domain 4, phospholipase and triacylglycerol lipase)
- MTTP (microsomal triglyceride transfer protein)
- APOA1 (apolipoprotein A1)
- PNLIP (pancreatic lipase)
- PNLIPRP1 (pancreatic lipase related protein 1)
- DGAT1 (diacylglycerol O-acyltransferase 1)
- PNLIPRP2 (pancreatic lipase related protein 2 (gene/pseudogene))
- MOGAT3 (monoacylglycerol O-acyltransferase 3)
- PLB1 (phospholipase B1)
- CEL (carboxyl ester lipase)
- APOB (apolipoprotein B)
- CETP (cholesteryl ester transfer protein)
- CPT1B (carnitine palmitoyltransferase 1B)
- DGAT2 (diacylglycerol O-acyltransferase 2)
- LIPG (lipase G, endothelial type)
- SLC27A1 (solute carrier family 27 member 1)
- PNPLA3 (patatin like domain 3, 1-acylglycerol-3-phosphate O-acyltransferase)
- CPT2 (carnitine palmitoyltransferase 2)
- LIPF (lipase F, gastric type)
- LIPA (lipase A, lysosomal acid type)
- MOGAT2 (monoacylglycerol O-acyltransferase 2)
